# Confusion

Organism: Homo sapiens
Source: Enrichr library DisGeNET
Set type: genes associated with a disease
Resource: https://www.disgenet.org

Genes (43):
ABCA7, ADAMTS13, AMN, APP, ATP1A2, BRCA2, C4A, CACNA1A, CCR1, CPOX, CUBN, ERAP1, ERCC2, ERCC3, ERCC4, ERCC5, FAS, HADH, HLA-B, IL10, IL12A, IL12A-AS1, IL23R, KLRC4, MEFV,
MMACHC, NAGS, NOTCH3, PRKD1, PRNP, PSEN1, PSEN2, SLC19A3, SLC22A5, SLC25A13, SLC2A1, SORL1, STAT4, TBP, TLR4, TOMM40, TREM2, UBAC2
